Structure: ABprppapa
Species: Caenorhabditis elegans
Database: Alliance of Genome Resources curated wild-type expression
Description: embryonic cell
Identifier: WBbt:0006092
Parent terms: is a embryonic cell

Genes expressed here (5):
- cnd-1 (Neurogenic differentiation factor 1): (Nematoda Life Stage, in situ reporter) PMID:10976055; (Nematoda Life Stage, in situ reporter) PMID:18587405
- hlh-2 (Helix-loop-helix protein hlh-2): (Nematoda Life Stage, immunohistochemistry) PMID:9187144
- egl-18 (Putative transcription factor egl-18): (Nematoda Life Stage, in situ reporter) PMID:11532911
- ten-1 (EGF-like domain-containing protein;Teneurin-1;Tox-GHH domain-containing protein): (Nematoda Life Stage, in situ reporter) PMID:15936327
- elt-6 (Transcription factor elt-6): (Nematoda Life Stage, in situ reporter) PMID:11532911
